Superior cerebellar dysplasia
Homo sapiens, Human Phenotype Ontology gene annotations

Abnormal morphological development of the superior part of the cerebellum.

Identifier: HP:0020185
Parent terms: is a Cerebellar dysplasia

Genes with this phenotype in their diseases (1):
- ARMC9 (armadillo repeat containing 9): Joubert syndrome 30 (OMIM:617622, 11/11)
